Organism: Homo sapiens
Source: miEAA, NPInter precursor

microRNAs (5):
- hsa-mir-196a-2
- hsa-mir-24-1
- hsa-mir-3192
- hsa-mir-421
- hsa-mir-98

microRNA set: SNHG3
